# Noonan syndrome 8

Organism: Rattus norvegicus
Source: Alliance of Genome Resources disease annotations
Evidence codes: IEA electronic annotation

A Noonan syndrome that has material basis in caused by heterozygous mutation in the RIT1 gene on chromosome 1q22.

Associated genes (1):
- Rit1 (Ras-like without CAAX 1): implicated via orthology, IEA based on RIT1 (Hsa), Rit1 (Mmu)

Identifier: DOID:0060586
Synonyms: NS8; RIT1-RELATED CONDITION
Parent terms: is a autosomal dominant disease; is a Noonan syndrome
